# Fermitins (FERMT)

Organism: Homo sapiens
Source: HGNC gene groups

The [fermitin or] kindlin family of proteins each contain a bipartite FERM domain comprising four subdomains F0, F1, F2, and F3 that show homology with the FERM head (H) domain of the cytoskeletal Talin protein. Kindlins have been linked to Kindler syndrome, leukocyte adhesion deficiency, cancer and other acquired human diseases. They are essential in the organisation of focal adhesions that mediate cell-extracellular matrix junctions and are involved in other cellular compartments that control cell-cell contacts and nucleus functioning. Therefore they are responsible for cell to cell crosstalk via cell-cell contacts and integrin mediated cell adhesion through focal adhesion proteins and as specialised adhesion structures of hematopoietic cells they are also present in podosome's F actin surrounding ring structure.

Members (3):
- FERMT1 (FERM domain containing kindlin 1)
- FERMT2 (FERM domain containing kindlin 2)
- FERMT3 (FERM domain containing kindlin 3)

Identifier: HGNC group 561
